Organism: Homo sapiens
Source: CellMarker 2.0
Tissue: Skin
Condition: normal

Marker genes (1):
- KRT4 (keratin 4): experiment (PMID 32494013)

Cell type: Peridermal keratinocyte, Skin
Papers: Hair-bearing human skin generated entirely from pluripotent stem cells. Nature 2020 (PMID 32494013)
